Organism: Mus musculus
Source: TFLink, small- and large-scale evidence (part 1 of 2)

Targets (5568):
1500011B03Rik, 1700056E22Rik, 1700064H15Rik, 1700069L16Rik, 1810024B03Rik, 1810049J17Rik, 2010109A12Rik, 2010315B03Rik, 2310033P09Rik, 2310057M21Rik, 2410002F23Rik, 2700049A03Rik, 2810021J22Rik, 2810408A11Rik, 3110070M22Rik, 3300002I08Rik, 4930408O17Rik, 4930519G04Rik, 4930519P11Rik, 4930522L14Rik, 4930544D05Rik, 4930553M12Rik, 4930558K02Rik, 4931422A03Rik, 4933408J17Rik,
4933430I17Rik, 5730507C01Rik, 6430548M08Rik, 9130213A22Rik, 9430015G10Rik, 9530068E07Rik, A330017A19Rik, A530084C06Rik, A630001G21Rik, A730049H05Rik, A830005F24Rik, A930004D18Rik, A930033H14Rik, AA474408, Aadat, Aanat, Aar2, Aars1, Aasdh, Aasdhppt, Aatf, Aatk, Abat, Abca14, Abca4,
Abca5, Abca6, Abca8b, Abca9, Abcb1b, Abcb4, Abcb6, Abcb8, Abcb9, Abcc1, Abcc10, Abcd1, Abcd2, Abcd3, Abce1, Abcf2, Abcg2, Abhd18, Abi1, Abitram, Abl1, Abl2, Ablim3, Abr, Abt1,
Abtb3, Acaa1a, Acaca, Acad11, Acad12, Acad8, Acadm, Acap3, Acat3, Acbd4, Acbd5, Acbd6, Accs, Acer2, Acer3, Ache, Acin1, Ackr3, Acot2, Acot7, Acot8, Acox3, Acp2, Acsl1, Acsl3,
Acss1, Acss2, Acta2, Actr1a, Actr3, Actrt3, Acvr1, Acvr1b, Acyp2, Adam10, Adam11, Adam17, Adam19, Adam22, Adam32, Adamts1, Adamts12, Adamts15, Adamts17, Adamts20, Adamts3, Adamts5, Adamts8, Adamts9, Adamtsl2,
Adamtsl5, Adat2, Adck2, Adck5, Adcy10, Adcy3, Adcy7, Adcy8, Adcy9, Add1, Adgra1, Adgra3, Adgrb1, Adgrb3, Adgrg1, Adgrg6, Adgrl2, Adgrl3, Adh5, Adipor1, Adk, Adm, Adnp, Adora2b, Adprm,
Adprs, Adra1b, Adra1d, Adra2b, Adrb1, Adrb2, Adsl, Adss1, Aen, Afap1l2, Afdn, Aff1, Afg1l, Afg2a, Afp, Aftph, Agbl2, Agbl3, Agbl5, Agk, Agl, Ago2, Ago3, Agpat1, Agpat4,
Agps, Agrp, Agtpbp1, Agtr1a, Agxt, Ahctf1, Ahcyl1, Ahcyl2, Ahsa1, Ahsa2, AI854703, AI987944, Aimp1, Aip, Aipl1, Airim, Ajuba, Ak1, Ak2, Ak4, Ak5, Ak6, Ak9, Akain1, Akap11,
Akap12, Akap13, Akap7, Akip1, Akna, Aknad1, Akr1a1, Akr1b1, Akr1c20, Akr1e1, Aktip, Alad, Alcam, Aldh1a7, Aldh1l2, Aldh5a1, Aldh6a1, Aldh7a1, Alg1, Alg5, Alg9, Alkbh1, Alkbh3, Alkbh4, Alkbh7,
Alkbh8, Alpl, Als2, Ambra1, Amdhd1, Amdhd2, Amfr, Amigo1, Amigo2, Amigo3, Amn1, Amotl1, Amotl2, Amph, Amz1, Amz2, Anapc10, Anapc13, Anapc4, Angel1, Angptl2, Angptl4, Ank1, Ank2, Ank3,
Ankef1, Ankhd1, Ankle2, Ankmy2, Ankra2, Ankrd12, Ankrd16, Ankrd2, Ankrd24, Ankrd33b, Ankrd37, Ankrd39, Ankrd42, Ankrd44, Ankrd50, Ankrd52, Ankrd54, Ankrd6, Ankrd60, Anks1, Anks1b, Anln, Ano1, Ano3, Ano4,
Ano5, Anp32a, Anp32e, Antkmt, Antxr1, Antxr2, Aox1, Aox3, Ap1ar, Ap1m1, Ap1s1, Ap2s1, Ap3b1, Ap3m1, Ap3s2, Ap4b1, Ap4e1, Ap4s1, Ap5b1, Ap5m1, Ap5s1, Apba1, Apba2, Apbb2, Apc2,
Apcdd1, Apeh, Apex1, Aph1a, Aph1b, Api5, Apip, Aplf, Aplp2, Apmap, Apoh, Apol7a, Apoo, Apool, App, Appl1, Appl2, Aptx, Aqp3, Arap3, Arb2a, Arf2, Arf4, Arf6, Arfip1,
Arfip2, Arhgap10, Arhgap18, Arhgap20, Arhgap21, Arhgap22, Arhgap23, Arhgap24, Arhgap26, Arhgap28, Arhgap31, Arhgef1, Arhgef10l, Arhgef11, Arhgef12, Arhgef17, Arhgef2, Arhgef26, Arhgef5, Arid1a, Arid2, Arid3c, Arid5a, Arih2, Ark2c,
Ark2n, Arl1, Arl14ep, Arl15, Arl2, Arl3, Arl4c, Arl5b, Arl6, Arl6ip4, Arl8a, Armc1, Armc10, Armc5, Armc6, Armc8, Armc9, Armh3, Arpc3, Arpc5, Arpc5l, Arrdc3, Arrdc4, Arsk, Asah1,
Asap1, Asap2, Asb1, Asb13, Asb15, Asb16, Asb3, Asb4, Asb7, Ascc3, Ascl4, Asf1a, Asgr1, Ash2l, Asic1, Asic3, Asic4, Asic5, Asl, Asns, Asphd2, Aspm, Aspn, Asxl1, Asxl2,
Asxl3, Atad2, Atad2b, Atad5, Atf2, Atf3, Atf6, Atf7, Atf7ip2, Atg101, Atg12, Atg16l1, Atg16l2, Atg4c, Atg5, Atg7, Atic, Atl1, Atm, Atmin, Atosa, Atosb, Atp1a1, Atp2c1, Atp5f1b,
Atp5f1c, Atp5mc3, Atp5mg, Atp5mj, Atp5pb, Atp5pd, Atp5pf, Atp6v0b, Atp6v1b2, Atp6v1e1, Atp7a, Atp8a1, Atp8a2, Atp8b2, Atpaf1, Atxn1, Atxn10, Atxn3, Atxn7, Atxn7l1, Atxn7l2, Atxn7l3, Atxn7l3b, AU041133, Aurka,
Aurkaip1, Auts2, Aven, Avpr1a, AW551984, Axin2, Azi2, Azin1, Azin2, B230307C23Rik, B3galnt2, B3galt1, B3gat2, B3glct, B3gnt5, B430218F22Rik, B4galt4, B930094E09Rik, B9d2, Bace1, Bag2, Bag6, Bahcc1, Baiap2, Bambi,
Banf1, Banp, Bap1, Basp1, Batf3, Baz1a, Baz2b, BB014433, Bbs10, Bbs7, Bbs9, Bbx, BC025920, BC034090, BC051142, BC106179, Bcar3, Bcas2, Bcas3, Bcat1, Bccip, Bche, Bckdk, Bcl11b, Bcl2,
Bcl2l1, Bcl2l11, Bcl2l12, Bcl6, Bcl6b, Bcl7a, Bcl9, Bclaf1, Bdh2, Bdnf, Becn1, Bend5, Bend6, Bend7, Bet1, Bfar, Bfsp1, Bhlhe41, Bicd1, Bicdl1, Bid, Birc2, Birc3, Bivm, Blcap,
Bloc1s5, Bltp3a, Bmal1, Bmal2, Bmf, Bmp1, Bmp3, Bmp8a, Bmper, Bmpr1b, Bmpr2, Bms1, Bmyc, Bnc2, Bnip1, Boc, Bod1, Bod1l, Bola1, Bora, Borcs5, Borcs6, Borcs8, Bphl, Bpifb4,
Bptf, Brca2, Brd2, Brd4, Brd9, Brf1, Brinp1, Brinp2, Brinp3, Brip1, Brix1, Brpf3, Bspry, Bst2, Btaf1, Btbd10, Btbd16, Btbd3, Btbd9, Btc, Btg1, Bud13, Bud31, Bzw2, C1galt1,
C1ql4, C1qtnf1, C1qtnf5, C1qtnf7, C1ra, C1rb, C1rl, C2cd3, C2cd4b, Ca10, Ca2, Ca5a, Ca7, Caap1, Cab39, Cabin1, Cabp1, Cacfd1, Cachd1, Cacna1c, Cacna1e, Cacna1s, Cacna2d1, Cacnb2, Cacng2,
Cacng4, Cactin, Cacybp, Cad, Cadm1, Cadm2, Cadps2, Cage1, Calcoco1, Calcrl, Cald1, Calhm2, Calhm5, Calm1, Calm2, Calm3, Calr, Calr3, Camk1, Camk1d, Camta1, Camta2, Capn10, Capns1, Caprin1,
Carf, Carinh, Carm1, Carmil1, Carmil3, Casd1, Caskin2, Casp12, Casp8, Cat, Catip, Catsper2, Catspere2, Cav1, Cav2, Cavin2, Cbfa2t3, Cbfb, Cblb, Cbln2, Cbr3, Cbr4, Cby1, Cc2d1b, Cc2d2a,
Ccar1, Ccdc102a, Ccdc110, Ccdc12, Ccdc122, Ccdc125, Ccdc126, Ccdc137, Ccdc141, Ccdc146, Ccdc15, Ccdc159, Ccdc163, Ccdc17, Ccdc171, Ccdc177, Ccdc18, Ccdc192, Ccdc30, Ccdc33, Ccdc34, Ccdc38, Ccdc50, Ccdc57, Ccdc59,
Ccdc6, Ccdc61, Ccdc62, Ccdc66, Ccdc73, Ccdc77, Ccdc78, Ccdc83, Ccdc85a, Ccdc88a, Ccdc88c, Ccdc90b, Ccdc91, Ccdc92b, Ccdc93, Ccdc9b, Ccin, Ccl2, Ccl25, Ccl7, Ccn2, Ccn4, Ccna1, Ccna2, Ccnb2,
Ccnc, Ccnd2, Ccnd3, Ccne2, Ccng1, Ccng2, Ccni, Ccnj, Ccnl2, Ccno, Ccny, Ccpg1, Ccr10, Ccr5, Cct2, Cct5, Cct6b, Cct8, Cd14, Cd151, Cd164, Cd1d1, Cd200, Cd24a, Cd274,
Cd2bp2, Cd44, Cd55, Cd81, Cd83, Cdadc1, Cdan1, Cdc123, Cdc14a, Cdc14b, Cdc20, Cdc23, Cdc26, Cdc42bpa, Cdc42bpb, Cdc45, Cdc50a, Cdc5l, Cdc7, Cdc73, Cdca2, Cdca8, Cdh2, Cdh23, Cdh24,
Cdh4, Cdh6, Cdh8, Cdin1, Cdipt, Cdiptos, Cdk12, Cdk13, Cdk14, Cdk16, Cdk17, Cdk18, Cdk20, Cdk4, Cdk5r1, Cdk5rap3, Cdk6, Cdk8, Cdk9, Cdkal1, Cdkl1, Cdkl2, Cdkl4, Cdkn2a, Cdnf,
Cdo1, Cdr2, Cds2, Cdt1, Cebpa, Cebpd, Cebpg, Cebpzos, Celf2, Celsr2, Cenatac, Cenpc1, Cenpe, Cenpf, Cenph, Cenpl, Cenpu, Cenpv, Cep104, Cep112, Cep120, Cep128, Cep135, Cep162, Cep164,
Cep250, Cep290, Cep350, Cep44, Cep57l1, Cep63, Cep70, Cep72, Cep76, Cep85l, Cep89, Cep95, Cercam, Cers4, Cetn4, Cfap157, Cfap184, Cfap210, Cfap221, Cfap251, Cfap263, Cfap298, Cfap299, Cfap36, Cfap410,
Cfap46, Cfap57, Cfap61, Cfap74, Cfap97, Cfap97d1, Cflar, Cgas, Cgrrf1, Ch25h, Chac1, Chac2, Chadl, Chaf1b, Chchd1, Chchd2, Chchd2l2, Chchd4, Chchd5, Chchd7, Chd1, Chd1l, Chd2, Chd9, Chek1,
Cherp, Chfr, Chid1, Chka, Chkb, Chmp1a, Chmp7, Chp1, Chpf, Chpf2, Chrm3, Chrm5, Chrna4, Chrna7, Chst10, Chst14, Chst2, Chst7, Chsy3, Ciao1, Ciao2b, Ciao3, Ciapin1, Ciart, Cibar1,
Cideb, Cilk1, Cimip5, Cinp, Cip2a, Cirbp, Cirsr, Cisd2, Cish, Cit, Cited2, Cited4, Ciz1, Ckb, Clcf1, Clcn2, Clcn3, Cldn1, Cldn12, Cldn23, Clec2d, Clec4g, Clhc1, Clic1, Clic5,
Clk1, Clmn, Cln5, Clns1a, Clock, Clptm1l, Clpx, Clstn2, Cltc, Clu, Clybl, Cmah, Cmklr1, Cmpk2, Cmtm6, Cmya5, Cnbd2, Cndp2, Cnep1r1, Cnih4, Cnksr3, Cnnm2, Cnnm4, Cnot11, Cnot12,
Cnot2, Cnot4, Cnot6l, Cnot7, Cnot8, Cnppd1, Cnrip1, Cntd1, Cntfr, Cntn2, Cntnap1, Cntrl, Coa4, Coa5, Coa7, Coa8, Coasy, Cog1, Cog3, Cog4, Cog5, Cog6, Cog8, Coil, Col11a1,
Col1a1, Col23a1, Col26a1, Col27a1, Col4a1, Col5a1, Col6a1, Col6a2, Col6a3, Col8a1, Colec12, Commd1, Commd1b, Commd2, Commd3, Commd4, Commd7, Commd9, Comtd1, Copg1, Cops2, Cops6, Cops7b, Cops8, Cops9,
Coq2, Coq3, Coq8a, Coro1c, Coro2a, Coro7, Cox10, Cox11, Cox15, Cox18, Cox19, Cox6a1, Cox6c, Cox7a2, Cox8a, Coxfa4l3, Cp, Cpe, Cpeb1, Cpeb2, Cpeb3, Cped1, Cpne2, Cpne5, Cpne8,
Cpox, Cpped1, Cpsf2, Cpsf3, Cpsf4, Cpsf6, Cpt2, Crabp2, Cracd, Cracr2a, Cradd, Cramp1, Crat, Crbn, Creb1, Creb5, Crebl2, Crebzf, Creg1, Creld1, Crem, Crlf1, Crls1, Crmp1, Crnkl1,
Crot, Crtap, Crtc3, Cryba2, Crybg1, Cryl1, Cryz, Cryzl1, Cs, Csde1, Cse1l, Csf3, Csgalnact1, Csgalnact2, Csmd3, Csnk1d, Csnk1g1, Csnk1g3, Csnk2a2, Cspg4, Csrnp3, Cstdc2, Cstf2t, Cstf3, Ctbp1,
Ctbp2, Ctbs, Ctdnep1, Ctdp1, Ctdspl2, Ctnna3, Ctnnal1, Ctnnd1, Ctns, Ctr9, Ctsa, Ctsk, Ctsl, Ctso, Cttnbp2, Ctxn2, Ctxnd1, Cuedc2, Cul5, Cul9, Cutc, Cux1, Cwc15, Cwc27, Cwf19l2,
Cx3cl1, Cxcl12, Cxcl16, Cxcl5, Cxxc1, Cyb561, Cyb561a3, Cyb561d2, Cyb5a, Cyb5d1, Cyb5r1, Cyba, Cybc1, Cycs, Cyp1b1, Cyp20a1, Cyp2j13, Cyp2j9, Cyp2u1, Cyp2w1, Cyp39a1, Cyp4f16, Cyp4v3, Cyp51, Cyp7b1,
Cyren, Cys1, Czib, D16Ertd472e, D17H6S53E, D2hgdh, D3Ertd751e, D430041D05Rik, D7Ertd443e, D930048N14Rik, Dab2, Dab2ip, Dact3, Dad1, Dagla, Dalrd3, Dap, Dap3, Dapk1, Dapk2, Dapk3, Dars2, Dbf4, Dbi, Dbn1,
Dbndd2, Dbt, Dcaf11, Dcaf12l1, Dcaf17, Dcaf4, Dcaf6, Dcaf8, Dcbld1, Dcbld2, Dcdc2a, Dclk1, Dclre1a, Dclre1b, Dcst1, Dctn1, Dctn3, Dctn5, Dctn6, Dcun1d1, Dcun1d2, Dcun1d3, Dcun1d4, Dcun1d5, Dcxr,
Dda1, Ddah1, Ddah2, Ddb2, Ddc, Ddhd1, Ddhd2, Ddias, Ddit3, Ddit4l, Ddost, Ddr2, Ddx20, Ddx24, Ddx27, Ddx39b, Ddx41, Ddx46, Ddx47, Ddx51, Ddx54, Ddx55, Ddx56, Ddx59, Ddx60,
Decr2, Dedd, Def6, Dennd1a, Dennd2a, Dennd2d, Dennd4b, Dennd4c, Dennd5b, Dennd6a, Dennd6b, Depdc1b, Deptor, Dera, Derl1, Desi1, Desi2, Dffb, Dgcr6, Dgki, Dguok, Dhcr7, Dhfr, Dhodh, Dhrs7,
Dhrs7b, Dhrs9, Dhtkd1, Dhx15, Dhx16, Dhx29, Dhx30, Dhx32, Dhx33, Dhx57, Dhx8, Diablo, Diaph1, Dicer1, Dido1, Dimt1, Dip2c, Dipk1c, Diras2, Dis3, Dis3l, Disc1, Disp1, Disp3, Dlat,
Dlc1, Dlec1, Dlg4, Dlg5, Dll1, Dll3, Dlx2, Dmap1, Dmd, Dmrt2, Dmtf1, Dmwd, Dna2, Dnaaf2, Dnaaf4, Dnah1, Dnah17, Dnah7a, Dnah7b, Dnah9, Dnai1, Dnai2, Dnai7, Dnaja1, Dnaja3,
Dnajb11, Dnajb4, Dnajb5, Dnajb6, Dnajc1, Dnajc12, Dnajc18, Dnajc19, Dnajc24, Dnajc27, Dnajc5, Dnajc6, Dnajc8, Dnali1, Dner, Dnlz, Dnm1, Dnm3, Dnmt3b, Dnpep, Dnttip1, Dock1, Dock10, Dock5, Dock9,
Dohh, Dok1, Dok4, Dolk, Donson, Dop1b, Dpagt1, Dpf1, Dpf3, Dph1, Dph3, Dpp4, Dpy19l1, Dpy19l2, Dpy19l4, Dpysl3, Dram1, Dram2, Drc12, Drd1, Drg2, Drosha, Dse, Dst, Dstyk,
Dtna, Dtwd1, Dtwd2, Dtx3, Dtx3l, Dtx4, Dus2, Dus4l, Dusp1, Dusp10, Dusp11, Dusp12, Dusp13, Dusp14, Dusp16, Dusp18, Dusp19, Dusp22, Dusp23, Dusp5, Dusp7, Dux, Dvl2, Dvl3, Dync1li2,
Dync2h1, Dynlt1, Dynlt2b, Dynlt4, Dyrk1a, Dyrk3, Dysf, Dzip3, E030030I06Rik, E2f4, Eaf2, Eapp, Ebf1, Ebna1bp2, Ecd, Ece1, Ece2, Ech1, Echdc1, Echdc2, Echdc3, Echs1, Eci2, Eci3, Ecpas,
Ect2, Edar, Edaradd, Edil3, Edn1, Ednra, Ednrb, Edrf1, Eef1a1, Eef1akmt2, Eef1akmt4, Eef1b2, Eef1d, Eef1e1, Eef1g, Eef2k, Eef2kmt, Eefsec, Eeig2, Efcab14, Efcab7, Efcab9, Efcc1, Efemp2, Efhd2,
Efna1, Efna5, Efr3a, Efr3b, Efs, Egfem1, Egflam, Egfr, Egln3, Egr2, Ehbp1, Ehd2, Ehd3, Eid2b, Eif1ad, Eif1b, Eif2a, Eif2b1, Eif2b3, Eif2b4, Eif3f, Eif3h, Eif3j1, Eif3j2, Eif3l,
Eif4a1, Eif4a2, Eif4a3, Eif4ebp1, Eif5a, Eif5b, Elac2, Elavl2, Elf1, Elf2, Elf3, Elf5, Elfn1, Elk1, Ell3, Elmo1, Elmo3, Elmod3, Eln, Elovl4, Elovl5, Elovl7, Elp1, Elp3, Elp5,
Emc6, Emc7, Emc9, Eme1, Eme2, Emilin2, Eml2, Eml6, Emp3, Enc1, Endod1, Endog, Endov, Enho, Enkur, Eno2, Eno4, Enox1, Enpep, Enpp3, Entpd1, Entpd6, Entr1, Entrep3, Eny2,
Eogt, Epb41l1, Epb41l4a, Epc1, Epc2, Epdr1, Epha2, Epha3, Epha5, Epha6, Epha7, Ephb1, Ephb3, Ephb6, Ephx4, Epn1, Epo, Eps15, Eps8, Erap1, Erbb3, Erbin, Erc2, Ercc3, Ercc4,
Ercc5, Ercc6l2, Ergic2, Erich2, Erich6b, Erlec1, Erlin1, Erlin2, Ermard, Ermardl1, Ermardl2, Ermp1, Ero1a, Ero1b, Erp29, Erp44, Esf1, Espn, Esr1, Esr2, Esrrg, Etaa1, Etl4, Ets1, Ets2,
Etv1, Etv4, Etv5, Etv6, Eva1c, Evi5, Exd1, Exo1, Exo5, Exoc1, Exoc2, Exoc4, Exoc7, Exog, Exosc3, Exosc4, Exosc7, Exosc8, Exosc9, Extl2, Eya1, Eya4, Ezh1, Ezr, F11r,
F930015N05Rik, Faah, Faap100, Faap20, Faap24, Fabp12, Fads1, Faf1, Faf2, Fahd2a, Faim, Fam110a, Fam110b, Fam133b, Fam13a, Fam149a, Fam149b, Fam161a, Fam167a, Fam168a, Fam171a1, Fam171b, Fam178b, Fam180a, Fam181b,
Fam185a, Fam187b, Fam204a, Fam20c, Fam221a, Fam221b, Fam222a, Fam227a, Fam227b, Fam228b, Fam229b, Fam234a, Fam234b, Fam3c, Fam43a, Fam53a, Fam53b, Fam72a, Fam76b, Fam81a, Fam90a1b, Fam98a, Fam98b, Fancc, Fancd2,
Fanci, Fancm, Fap, Far1, Fars2, Farsb, Fastkd1, Fastkd3, Fastkd5, Fat1, Faxc, Fbh1, Fbl, Fblim1, Fbll1, Fbln7, Fbn1, Fbn2, Fbxl13, Fbxl15, Fbxl17, Fbxl19, Fbxl21, Fbxl5, Fbxl6,
Fbxl8, Fbxl9, Fbxo22, Fbxo33, Fbxo34, Fbxo36, Fbxo4, Fbxo45, Fbxo48, Fbxo5, Fbxo7, Fbxo8, Fbxw2, Fcgr2b, Fcgrt, Fchsd2, Fcmr, Fdx1, Fdxr, Fech, Fem1a, Fen1, Fermt2, Fes, Fez1,
Fezf2, Fgd4, Fgd5, Fgd6, Fgf12, Fgf13, Fgf15, Fgf18, Fgf7, Fgf8, Fgf9, Fgfr1, Fgfr2, Fgfrl1, Fggy, Fgl2, Fh1, Fhdc1, Fhip1b, Fhl2, Fhod3, Fig4, Fign, Fignl1, Filip1,
Filip1l, Fip1l1, Fis1, Fjx1, Fkbp14, Fkbp15, Fkbp1a, Fkbp2, Fkbp8, Fkbp9, Flad1, Flcn, Fli1, Flnb, Flot1, Flrt3, Flt3l, Flvcr1, Flvcr2, Fmc1, Fmnl3, Fnbp1l, Fnbp4, Fndc3a, Fndc7,
Fnip2, Fnta, Fntb, Fosl1, Foxc2, Foxd2, Foxe1, Foxf1, Foxj1, Foxm1, Foxn3, Foxo3, Foxo6, Foxp1, Foxp2, Foxred1, Foxs1, Fpgt, Fra10ac1, Fras1, Frat2, Frg1, Frmd3, Frmd4a, Frs2,
Frs3, Fry, Fryl, Fstl1, Fth1, Ftl1, Fto, Ftsj3, Fubp1, Fuca1, Fuca2, Furin, Fus, Fut10, Fut4, Fv1, Fxn, Fxr1, Fxyd5, Fyco1, Fzd1, Fzd2, Fzd4, G2e3, G3bp2,
G6pc3, Gabarap, Gabbr1, Gabpa, Gabpb1, Gabpb2, Gabra1, Gak, Galc, Galk1, Galk2, Galm, Galnt10, Galnt17, Galnt4, Galt, Ganab, Ganc, Gap43, Gapdh, Gar1, Garem1, Garin1b, Garre1, Gars1,
Gas2l1, Gas7, Gask1a, Gask1b, Gata3, Gatad2a, Gatb, Gbe1, Gbp2, Gbp4, Gbp7, Gbp9, Gbx1, Gcdh, Gcfc2, Gck, Gclm, Gcnt2, Gcsam, Gdap2, Gdf5, Gdf6, Gdpd5, Gem, Gemin2,
Gemin6, Gen1, Get4, Gfap, Gfi1b, Gfm1, Gfm2, Gfod1, Gfpt1, Gfra1, Gfra2, Ggct, Ggcx, Ggnbp1, Ggt7, Ggta1, Ghsr, Gid8, Gin1, Gins4, Gjb2, Gjc1, Gk5, Glb1l, Glcci1,
Gle1, Glg1, Gli1, Gli2, Glipr1l1, Glipr2, Glis2, Glra1, Glrx, Glrx2, Glt28d2, Glt6d2, Glt8d1, Glt8d2, Glul, Glyr1, Gm10306, Gm10382, Gm10549, Gm10645, Gm10699, Gm10715, Gm10717, Gm10718, Gm10719,
Gm10720, Gm10722, Gm10941, Gm10964, Gm11042, Gm11077, Gm11168, Gm13278, Gm16253, Gm17268, Gm17349, Gm20390, Gm20403, Gm20458, Gm20517, Gm20604, Gm20715, Gm21738, Gm21974, Gm21981, Gm21992, Gm26938, Gm28041, Gm28043, Gm28044,
Gm28047, Gm28051, Gm28308, Gm28539, Gm28557, Gm28778, Gm29394, Gm29427, Gm29609, Gm2a, Gm3468, Gm37240, Gm43552, Gm44503, Gm4861, Gm49342, Gm5089, Gm527, Gm5447, Gm5464, Gm5468, Gm5475, Gm6034, Gm6899, Gm7008,
Gm8113, Gm8206, Gm9776, Gm9903, Gm9922, Gm9936, Gm9955, Gmds, Gmeb2, Gmfg, Gmppb, Gna13, Gnai2, Gnal, Gnas, Gnb1, Gnb2, Gne, Gng10, Gng7, Gnpda1, Gnpda2, Gnptg, Golga3, Golga7,
Golph3, Gon7, Gorasp2, Gosr1, Gosr2, Got1, Gpaa1, Gpalpp1, Gpat3, Gpat4, Gpatch11, Gpatch2, Gpatch3, Gpatch4, Gpbp1, Gpbp1l1, Gpc5, Gpc6, Gpcpd1, Gpd2, Gphn, Gpi1, Gpn1, Gpr108, Gpr137c,
Gpr149, Gpr156, Gpr19, Gpr37, Gpr63, Gpr68, Gpr75, Gpr83, Gpr85, Gpr88, Gprasp3, Gprc5a, Gprc5b, Gprin1, Gpsm2, Gpt2, Gpx7, Gpx8, Gramd1b, Gramd2b, Grb14, Grcc10, Greb1, Grep1, Grhl3,
Gria1, Gria2, Grid2, Grid2ip, Grik2, Grik4, Grk2, Grk4, Grk5, Grm8, Grsf1, Gsap, Gsdme, Gse1, Gsg1l, Gsk3b, Gsn, Gsr, Gstcd, Gstm1, Gsto1, Gsto2, Gstp1, Gstt1, Gtf2a2,
Gtf2e2, Gtf2f2, Gtf2h1, Gtf2h2, Gtf2h4, Gtf2h5, Gtf3a, Gtf3c2, Gtf3c5, Gtf3c6, Gtpbp1, Gtpbp3, Gtpbp4, Gtpbp8, Gucd1, Gucy1a1, Guf1, Guk1, Gulp1, Gusb, Gxylt1, Gypa, Gys1, Gzf1, H13,
H1f10, H1f4, H1f5, H2-K1, H2-Q7, H2-T22, H2ac11, H2ac13, H2ac18, H2ac21, H2ac22, H2ac23, H2ac25, H2ac4, H2ac6, H2ac7, H2ac8, H2aj, H2bc14, H2bc18, H2bc3, H2bc7, H3-3a, H3c1, H3c2,
H4c1, H6pd, Hace1, Hadh, Hadha, Hadhb, Haghl, Hars1, Hars2, Has2, Has3, Haspin, Hat1, Haus7, Haus8, Hax1, Hbq1a, Hbq1b, Hc, Hccs, Hcfc1, Hcn1, Hcn3, Hdac10, Hdac5,
Hdac7, Hddc2, Hddc3, Hdgf, Hdhd5, Heatr1, Heatr3, Heatr5a, Heatr6, Hebp2, Heca, Hectd1, Hectd2, Hectd3, Hecw2, Helq, Hemk1, Hemk2, Herc1, Herc2, Herpud1, Herpud2, Hes6, Hexa, Hexb,
Hexd, Hexim2, Heyl, Hfm1, Hgfac, Hhat, Hibch, Hic1, Hif1a, Hif1an, Hif3a, Higd2a, Hikeshi, Hint2, Hint3, Hipk4, Hist1h2ap, Hivep1, Hivep2, Hivep3, Hjurp, Hk2, Hlcs, Hlf, Hltf,
Hlx, Hmces, Hmcn1, Hmg20b, Hmgb1, Hmgb2, Hmgn3, Hmgxb4, Hmmr, Hmox1, Hnrnpa0, Hnrnpa3, Hnrnpc, Hnrnpd, Hnrnph1, Hnrnph3, Hnrnpu, Hnrnpul2, Homer1, Homez, Hook2, Hopx, Hormad2, Hoxa1, Hoxa3,
Hoxa7, Hoxc5, Hoxd1, Hoxd10, Hprt1, Hps3, Hps5, Hrh1, Hrh3, Hs2st1, Hs3st1, Hs6st3, Hsbp1, Hscb, Hsd17b11, Hsd17b12, Hsd17b14, Hsd17b4, Hsd17b7, Hsd3b7, Hsdl2, Hsp90aa1, Hsp90ab1, Hsp90b1, Hspa12a,
Hspa14, Hspa1b, Hspa5, Hspa9, Hspb1, Hspb2, Hspb6, Hspb9, Hspbap1, Hspe1, Hsph1, Htr1a, Htr1b, Htr7, Htra1, Hunk, Hus1, Hvcn1, Hyal2, Hyal3, Hyls1, Hyou1, Iah1, Iars1, Ibtk,
Icam2, Ice2, Id3, Id4, Idh1, Idh3b, Idh3g, Idi1, Ido2, Idua, Ier5, Iffo1, Iffo2, Ifi204, Ifi211, Ifi44, Ifi44l, Ifih1, Ifit1, Ifit1bl2, Ifit2, Ifit3b, Ifnb1, Ift122, Ift140,
Ift172, Ift20, Ift22, Ift38, Ift46, Ift56, Ift57, Ift81, Iftap, Igbp1, Igf1, Igf2bp2, Igfbp2, Igfbp3, Igfbp4, Igfbp6, Igfbp7, Igkv1-117, Iglon5, Igsf10, Igsf9, Igsf9b, Iigp1c, Ikbip, Ikbke,
Ikzf2, Ikzf5, Il13ra2, Il15ra, Il1r1, Il1r2, Il1rap, Il1rapl1, Il1rl2, Il20ra, Il20rb, Il33, Il4ra, Il6, Il6st, Il7, Ildr2, Ilf2, Ilk, Immp1l, Immp2l, Imp4, Impa1, Impa2, Impdh1,
Inafm1, Inava, Incenp, Ing2, Ing4, Inha, Inhba, Inhca, Inka2, Ino80d, Inpp1, Inpp4a, Inpp5b, Inpp5e, Insig1, Insr, Insyn1, Insyn2b, Ints1, Ints10, Ints12, Ints13, Ints14, Ints3, Ints4,
Ints5, Ints6, Ints8, Invs, Ip6k1, Ipo4, Ipo7, Ipo8, Iqcb1, Iqce, Iqcg, Iqgap2, Iqsec1, Irak1, Irak1bp1, Irak2, Irak4, Irf1, Irf3, Irf9, Irgm1, Irx6, Isca2, Iscu, Isg20,
Islr, Islr2, Ism1, Ism2, Itfg1, Itga1, Itga11, Itga4, Itga8, Itga9, Itgav, Itgb3bp, Itgb5, Itgbl1, Itpr1, Itpr3, Itprip, Itsn1, Itsn2, Ivd, Ivns1abp, Jade1, Jam2, Jam3, Jarid2,
Jmjd1c, Jmjd6, Jmjd7, Jrk, Jrkl, Kalrn, Kansl1l, Kansl3, Kat2a, Kat2b, Kat7, Katnal1, Katnbl1, Katnip, Kazald1, Kbtbd3, Kbtbd4, Kbtbd6, Kbtbd7, Kbtbd8, Kcnab1, Kcnab2, Kcnab3, Kcnb1, Kcnb2,
Kcnc1, Kcnc4, Kcnd2, Kcne4, Kcnh1, Kcnh2, Kcnh3, Kcnj2, Kcnk13, Kcnk15, Kcnk2, Kcnk3, Kcnmb4, Kcnn2, Kcnq5, Kcns2, Kcnt1, Kctd1, Kctd10, Kctd12, Kctd15, Kctd18, Kctd2, Kctd20, Kctd3,
Kctd6, Kdelr2, Kdm1a, Kdm2b, Kdm4c, Kdm4d, Kdm5a, Kdm8, Kdr, Kdsr, Khdc4, Khk, Kiaa0895, Kif13a, Kif15, Kif16b, Kif1b, Kif20b, Kif23, Kif24, Kif26a, Kif2a, Kif4, Kif5c, Kif6,
Kif9, Kifap3, Kifbp, Kifc1, Kifc3, Kin, Kirrel1, Kirrel3, Kitl, Kiz, Klc2, Klc4, Klf2, Klf7, Klhdc1, Klhdc10, Klhdc2, Klhdc4, Klhdc9, Klhl12, Klhl18, Klhl20, Klhl21, Klhl25, Klhl3,
Klhl42, Klhl8, Klhl9, Klk8, Klrg2, Kmt2a, Kmt2b, Kmt5a, Kmt5c, Knl1, Knstrn, Kntc1, Kpna2, Kpna4, Krcc1, Krit1, Krr1, Krtap4-25, Krtcap2, Kxd1, Kyat3, L3hypdh, L3mbtl1, L3mbtl3, Lacc1,
Lama2, Lama4, Lamb1, Lamb2, Lamp2, Lamtor2, Lamtor3, Lamtor4, Lancl1, Lancl2, Laptm4a, Large1, Large2, Larp1b, Larp6, Las1l, Lasp1, Lats1, Lats2, Layn, Lbh, Lbhd1, Lbr, Lclat1, Lcmt2,
Lcorl, Lcp1, Ldb1, Ldhb, Lemd3, Leng1, Leo1, Leprot, Letm1, Letmd1, Lgals1, Lgals8, Lgi1, Lgi4, Lgr5, Lgr6, Lhfpl2, Lhfpl6, Lhfpl7, Lhx6, Lhx9, Lias, Lif, Lig3, Lig4,
Lima1, Limch1, Limk2, Lims2, Lin7a, Lin7c, Lin9, Lingo1, Lingo2, Lingo4, Lins1, Lipt1, Lix1, Lmbr1, Lmf2, Lmnb1, Lmo1, Lmo2, Lmo3, Lmo4, Lmo7, Lmtk2, Lmx1a, Lox, Loxl1,
Loxl3, Lpar1, Lpar6, Lpcat3, Lpcat4, Lpin2, Lpin3, Lpl, Lpp, Lratd1, Lrba, Lrch1, Lrch3, Lrfn2, Lrfn4, Lrfn5, Lrif1, Lrig2, Lrig3, Lrp1, Lrp11, Lrp2, Lrp2bp, Lrp4, Lrp6,
Lrp8, Lrpprc, Lrr1, Lrrc1, Lrrc15, Lrrc17, Lrrc20, Lrrc24, Lrrc28, Lrrc40, Lrrc41, Lrrc42, Lrrc47, Lrrc49, Lrrc4c, Lrrc66, Lrrc7, Lrrc71, Lrrc75a, Lrrc8a, Lrrc8d, Lrrcc1, Lrrfip1, Lrrfip2, Lrriq3,
Lrrk1, Lrrn2, Lrrn3, Lrrn4cl, Lrrtm1, Lrrtm3, Lrsam1, Lrwd1, Lsamp, Lsg1, Lsm11, Lsm14a, Lsm2, Lsm3, Lsm6, Lsm8, Lsr, Ltbp1, Luc7l, Luc7l2, Lurap1l, Lxn, Ly6e, Lyar, Lyn,
Lypd1, Lypla1, Lyrm2, Lyrm4, Lyset, Lysmd4, Lyst, Lyzl6, Lzic, Lztr1, Mab21l3, Macir, Mad1l1, Mad2l2, Madcam1, Maea, Maf, Mafa, Mafb, Maff, Mafg, Magee1, Magel2, Magi1, Magi2,
Magi3, Mak16, Mal, Malsu1, Mamdc4, Maml1, Maml3, Man1a, Man1b1, Man2a1, Man2a2, Man2b2, Man2c1, Manba, Manf, Map1lc3b, Map2k1, Map2k7, Map3k12, Map3k3, Map3k4, Map3k5, Map3k7cl, Map3k8, Map4,
Mapda, Mapk14, Mapk1ip1, Mapk3, Mapk6, Mapk7, Mapk8ip2, Mapkap1, Mapkapk3, Mapkapk5, Mapkbp1, Mapre2, Mapt, Marchf3, Marchf4, Marchf5, Marchf6, Marchf7, Marf1, Mark3, Mars1, Maskbp3, Mast1, Mast2, Mast3,
Mast4, Mastl, Mat2b, Matn2, Matn4, Mb21d2, Mbd3, Mbd4, Mblac2, Mbnl1, Mc5r, Mcc, Mccc1, Mccc2, Mcee, Mcl1, Mcm10, Mcm3ap, Mcm4, Mcm6, Mcm8, Mcmbp, Mcoln1, Mcoln2, Mctp1,
Mctp2, Mcub, Mcur1, Mdc1, Mdga1, Mdm4, Mdn1, Mdp1, Me1, Meak7, Mecom, Mecr, Med12l, Med13, Med13l, Med17, Med20, Med22, Med26, Med28, Med29, Med4, Med7, Med8, Medag,
Mef2a, Mef2c, Megf10, Mei4, Meiob, Melk, Meltf, Mertk, Mesd, Met, Metap1d, Mettl13, Mettl15, Mettl2, Mettl21a, Mettl23, Mettl25, Mettl25b, Mettl26, Mettl28, Mettl6, Mfap1a, Mfap1b, Mfhas1, Mfsd1,
Mfsd11, Mfsd12, Mfsd2a, Mfsd2b, Mgarp, Mgat1, Mgat4b, Mgat5, Mgat5b, Mgll, Mgme1, Mgst1, Mgst3, Mia2, Mia3, Mical1, Mical2, Mid1, Mideas, Mien1, Mier1, Mif, Miga1, Miga2, Miip,
Mims1, Mindy1, Mink1, Mios, Mipep, Mipol1, Mis18a, Mis18bp1, Misp3, Mitd1, Mitf, Mix23, Mkks, Mkx, Mlf1, Mlf2, Mlh1, Mllt10, Mllt11, Mmaa, Mmab, Mmachc, Mmadhc, Mme, Mmgt2

Transcription factor: Top2b (topoisomerase (DNA) II beta)
